Compound: ATORVASTATIN LACTONE
Species: Homo sapiens
Database: Probes & Drugs

Targets (4):
- SLCO1B1 (solute carrier organic anion transporter family member 1B1): cellular pActivity 5.58
- ABCC2 (ATP binding cassette subfamily C member 2): cellular pActivity 4.82
- ABCB1 (ATP binding cassette subfamily B member 1): cellular pActivity 4.85
- HMGCR (3-hydroxy-3-methylglutaryl-CoA reductase): inhibitor; biochemical pActivity 8.15
